# EN2 (engrailed homeobox 2)

Organism: Homo sapiens
Source: ChEA3 tissue library, other lower GI
Content: genes co-expressed with the factor in samples of this tissue

Co-expressed genes (300):
POLR3GP2, TTC9, RNF39, DNAJC25, KRCC1, TOB1, AGPAT5, PHYHIPL, IRX5, MBD3L1, CLEC4E, CACNG2, MGST1, RIPK2, AC093106.6, AIMP1, MRPL49P1, PPP1R3G, RP11-65E22.2, FXYD2, SINHCAF, ZCCHC2, GAS2L1P2, RETREG1, SRD5A3,
RP11-498D10.8, ARL5AP3, MFHAS1, CLDN10, ID4, INHBB, AMY1B, C6orf141, GRAMD1C, RAB11A, RNF144B, PRRG4, SFN, GLT1D1, SLC15A4, FHDC1, DMRTA1, TMEM165, ADGRF1, KRT8P18, SRSF11, RPIA, CFAP418, RP13-346H10.2, PTPRR,
BCL2L10, GAD1, DDX52, C1QTNF8, PLCB4, SETP14, SEC62, PLAAT3, ODAD2P1, C12orf75, MYL12BP2, RP11-632K20.6, CCT8L1P, RP11-12A20.10, DEGS1, SYTL3, PERP, AVIL, SNRPD2P1, EDN1, RP11-763B22.7, GADD45A, RP11-525G12.1, C5orf24, RP4-800M22.4,
RP11-613E4.4, DYNLT3, IRX3, TRA2A, KCNK1, NMRK1, SCCPDH, ZNF461, TBR1, GABPB2, HAL, SIX4, MINDY2, MBD4, AMY1A, LACTB2, FCF1, CDC42, CTBP2P5, FICD, RGS6, DEPTOR, LIMS3, PCDH17, HNRNPA1P38,
CTA-331F8.1, TSPAN12, CTBP2P7, AC255093.2, AC254995.1, TCIM, HNMT, BACE2, RP11-8L18.3, SYT14, RP11-1267H10.2, USP9YP21, SH2D4A, PIGA, LRRC39, TMEM50A, PERM1, MTF1, RP11-77K12.1, SLC44A1, ECEL1P1, DNAJB9, C2CD4B, MTND4P15, SDC4,
MT-ND4L, RASAL1, FAM90A17, DNER, DDTL, ARG2, ANKRD22, CYCSP34, RBBP8, TECRP1, IDO1, CD55, ANKRD55, JPT2, RBM25, TMEM150C, NOSTRIN, C18orf32, EIF4E3, LETM2, RP11-963H1.1, RABL3, GMFB, C2CD4A, C10orf88,
GPR27, KLRF1, GGT2P, CACYBP, REEP5, TUBA4A, TMEM87A, ELK4, TAF13, TMPRSS13, CDKL2, MT-ND5, MREG, ACTR3P3, BNIP3, TIMM17A, SPCS2P4, ZDHHC13, TMEM167B, ZNF486, SCGB2A2, NCMAP, HOXB6, KLF6, RBMY2FP,
KRT24, DERL2, YWHAE, ST20, YY2, ZNF165, RAB21, PIGW, AMIGO2, NOG, EBAG9, CATSPERB, RP11-365F18.6, ICA1, ZNF321P, RAB40B, RPS15AP10, LIMS4, OR1J4, KAAG1, HOXB8, POLR3G, KRT7, SLPI, RIMKLB,
LIMS1, RP11-317N8.4, RP4-800G7.3, DHRS3, MTND5P1, CABP1, RAD54L2, SLC60A1, IRX6, HMGB1P48, CHAC2, IER3IP1, LANCL3, C2orf76, ANKDD1A, SLC30A2, GRAMD2B, RP11-582E3.4, TCEA1, LRRD1, UEVLD, HSBP1L1, SHTN1, SPX, AC079753.4,
MT-ATP8, TGFB2, PRPF38B, TRIM27, MTND3P10, NEMF, RP11-562I5.1, MTND6P21, ATG9B, AC087350.1, NAA50, CCT6A3P, GAST, ANGPTL5, ZNF681, RP11-195B21.3, PHF11, KLRF2, PROSER2, BMS1P16, S100P, LRRC8E, SHISAL2B, AMMECR1, OCLM,
AL022345.7, PAEP, MIX23, NUS1, KLF8, ADAMTS6, NOP58, ESF1, CXCL14, PP2D1, CECR2, FCF1P2, KLHL3, CHRAC1, WNT7B, EIF1AX, BLOC1S5, KIF3A, CASZ1, CH507-9B2.9, CARD6, FGFBP3, GPRC5C, RP11-562I5.2, TRIM60P18,
VN1R83P, CLEC18B, RP1-7G5.5, BKGD, SPCS2, MITF, TACSTD2, UBE2B, UBE2D2, PDZK1IP1, RALA, ZMAT1, MIGA1, RRM2P3, MTA3, HABP2, CYS1, SEPTIN14P4, PTGES3P1, GTF2E1, AC009237.2, LRATD2, HNRNPDL, OSTCP1, ARB2BP
